# cellular response to oxidised low-density lipoprotein particle stimulus (GO:0140052)

Organism: Homo sapiens
Source: miEAA, GO Annotations mature

microRNAs (1):
hsa-miR-146a-5p
